positive regulation of glycogen catabolic process
Macaca mulatta, Gene Ontology annotations

Any process that activates or increases the frequency, rate or extent of the chemical reactions and pathways resulting in the breakdown of glycogen.

Identifier: GO:0045819
Synonyms: positive regulation of glycogen breakdown; positive regulation of glycogen catabolism; positive regulation of glycogen degradation; positive regulation of glycogenolysis; up regulation of glycogen catabolic process; up-regulation of glycogen catabolic process
Parent terms: is a regulation of glycogen catabolic process; is a positive regulation of catabolic process; is a positive regulation of glycogen metabolic process
Regulates: positively regulates glycogen catabolic process
Aspect: biological process
Evidence codes: IEA electronic annotation

Genes annotated directly (1):
- PHKA1 (phosphorylase kinase regulatory subunit alpha 1): involved in, IEA
